Organism: Homo sapiens
Source: miEAA, NPInter mature

microRNAs (43):
hsa-miR-106a-3p, hsa-miR-106b-3p, hsa-miR-134-5p, hsa-miR-142-3p, hsa-miR-149-3p, hsa-miR-17-3p, hsa-miR-184, hsa-miR-185-3p, hsa-miR-193b-3p, hsa-miR-20a-3p, hsa-miR-20b-3p, hsa-miR-221-3p, hsa-miR-296-3p, hsa-miR-29a-5p, hsa-miR-29b-2-5p, hsa-miR-302a-3p, hsa-miR-302b-3p, hsa-miR-302d-3p, hsa-miR-302e, hsa-miR-3118, hsa-miR-3184-3p, hsa-miR-331-3p, hsa-miR-335-3p, hsa-miR-370-3p, hsa-miR-372-3p,
hsa-miR-373-3p, hsa-miR-423-5p, hsa-miR-4306, hsa-miR-4644, hsa-miR-485-3p, hsa-miR-491-3p, hsa-miR-519d-3p, hsa-miR-520a-5p, hsa-miR-520b-3p, hsa-miR-520c-3p, hsa-miR-520d-5p, hsa-miR-520e-3p, hsa-miR-526b-3p, hsa-miR-5590-3p, hsa-miR-615-3p, hsa-miR-6884-5p, hsa-miR-744-3p, hsa-miR-93-3p

microRNA set: CAPN15
